ionic stress resistance: increased (calcium dichloride)
Saccharomyces cerevisiae S288C, Saccharomyces Genome Database phenotype annotations

Parent terms: is a ionic stress resistance: increased

Genes whose perturbation gives this phenotype (1):
- PLC1 (phosphatidylinositol phospholipase C): null, classical genetics, permissive temperature (23°C) PMID:8395015
